Organism: Drosophila melanogaster
Source: Alliance of Genome Resources disease annotations
Further genes annotated only to more specific terms: 1005
Evidence codes: IEA electronic annotation

Associated genes (60):
- 5-HT7 (5-hydroxytryptamine (serotonin) receptor 7): marker via orthology, IEA based on Htr7 (Rno)
- Ank (Ankyrin): marker via orthology, IEA based on Ank3 (Rno)
- Ank2 (Ankyrin 2): marker via orthology, IEA based on Ank3 (Rno)
- beta-Spec (beta Spectrin): implicated via orthology, IEA based on SPTBN4 (Hsa)
- CalpA (Calpain-A): marker via orthology, IEA based on Capn2 (Rno)
- CalpB (Calpain-B): marker via orthology, IEA based on Capn2 (Rno)
- Cbl (Cbl proto-oncogene): marker via orthology, IEA based on Cbl (Rno), Cblb (Rno)
- CG30016 (uncharacterized protein): implicated via orthology, IEA based on TTR (Hsa)
- Dg (Dystroglycan): marker via orthology, IEA based on Dag1 (Rno)
- dnc (dunce): implicated via orthology, IEA based on Pde4b (Rno) | marker via orthology, IEA based on Pde4a (Rno), Pde4d (Rno)
- Dop1R1 (Dopamine 1-like receptor 1): marker via orthology, IEA based on Drd1 (Rno)
- Dop2R (Dopamine 2-like receptor): marker via orthology, IEA based on Drd2 (Rno)
- Egfr (Epidermal growth factor receptor): implicated via orthology, IEA based on Erbb2 (Rno)
- Eph (Eph receptor tyrosine kinase): marker via orthology, IEA based on Ephb2 (Rno)
- FoxP (Forkhead box P): marker via orthology, IEA based on Foxp3 (Rno)
- Gprk1 (G protein-coupled receptor kinase 1): marker via orthology, IEA based on Grk2 (Rno)
- GstT1 (Glutathione S transferase T1): implicated via orthology, IEA based on GSTT1 (Hsa)
- GstT2 (Glutathione S transferase T2): implicated via orthology, IEA based on GSTT1 (Hsa)
- GstT3 (Glutathione S transferase T3): implicated via orthology, IEA based on GSTT1 (Hsa)
- GstT4 (Glutathione S transferase T4): implicated via orthology, IEA based on GSTT1 (Hsa)
- hh (hedgehog): marker via orthology, IEA based on Shh (Rno)
- Hsc70-3 (Heat shock protein 70 cognate 3): marker via orthology, IEA based on Hspa5 (Rno)
- Hsp83 (Heat shock protein 83): marker via orthology, IEA based on Hsp90aa1 (Rno)
- mt:ND1 (mitochondrial NADH-ubiquinone oxidoreductase chain 1): implicated via orthology, IEA based on MT-ND1 (Hsa)
- nAChRalpha1 (nicotinic Acetylcholine Receptor alpha1): marker via orthology, IEA based on Chrna5 (Rno)
- nAChRalpha2 (nicotinic Acetylcholine Receptor alpha2): marker via orthology, IEA based on Chrna5 (Rno)
- nAChRalpha3 (nicotinic Acetylcholine Receptor alpha3): marker via orthology, IEA based on Chrna5 (Rno)
- nAChRalpha4 (nicotinic Acetylcholine Receptor alpha4): marker via orthology, IEA based on Chrna5 (Rno)
- nAChRbeta1 (nicotinic Acetylcholine Receptor beta1): marker via orthology, IEA based on Chrna5 (Rno)
- nAChRbeta2 (nicotinic Acetylcholine Receptor beta2): marker via orthology, IEA based on Chrna5 (Rno)
- nec (necrotic): marker via orthology, IEA based on Serpinf1 (Rno)
- NFAT (NFAT nuclear factor): marker via orthology, IEA based on Nfatc1 (Rno)
- Nos (Nitric oxide synthase): implicated via orthology, IEA based on Nos1 (Rno)
- Nrg (Neuroglian): implicated via orthology, IEA based on Chl1 (Rno), L1cam (Rno) | marker via orthology, IEA based on Chl1 (Rno)
- Octalpha2R (alpha2-adrenergic-like octopamine receptor): marker via orthology, IEA based on Adra2a (Rno), Adra2c (Rno)
- PolG1 (DNA polymerase gamma subunit 1): implicated via orthology, IEA based on MIP1 (Sce)
- Pu (Punch): implicated via orthology, IEA based on Gch1 (Rno)
- Pvr (PDGF- and VEGF-receptor related): marker via orthology, IEA based on Kdr (Rno)
- Shab (Shaker cognate b): marker via orthology, IEA based on Kcnb1 (Rno)
- Spn27A (Serpin 27A): marker via orthology, IEA based on Serpinf1 (Rno)
- Spn28B (Serpin 28B): marker via orthology, IEA based on Serpinf1 (Rno)
- Spn28Da (Serpin 28Da): marker via orthology, IEA based on Serpinf1 (Rno)
- Spn28F (Serpin 28F): marker via orthology, IEA based on Serpinf1 (Rno)
- Spn31A (Serpin 31A): marker via orthology, IEA based on Serpinf1 (Rno)
- Spn38F (Serpin 38F): marker via orthology, IEA based on Serpinf1 (Rno)
- Spn42Dc (Serpin 42Dc): marker via orthology, IEA based on Serpinf1 (Rno)
- Spn42Dd (Serpin 42Dd): marker via orthology, IEA based on Serpinf1 (Rno)
- Spn43Aa (Serpin 43Aa): marker via orthology, IEA based on Serpinf1 (Rno)
- Spn47C (Serpin 47C): marker via orthology, IEA based on Serpinf1 (Rno)
- Spn53F (Serpin 53F): marker via orthology, IEA based on Serpinf1 (Rno)
- Spn55B (Serpin 55B): marker via orthology, IEA based on Serpinf1 (Rno)
- Spn88Ea (Serpin 88Ea): marker via orthology, IEA based on Serpinf1 (Rno)
- Spn88Eb (Serpin 88Eb): marker via orthology, IEA based on Serpinf1 (Rno)
- Src42A (Src oncogene at 42A): marker via orthology, IEA based on Src (Rno)
- Tehao (tehao): marker via orthology, IEA based on Tlr4 (Rno)
- Tl (Toll): marker via orthology, IEA based on Tlr4 (Rno)
- Tollo (tollo): marker via orthology, IEA based on Tlr4 (Rno)
- TrpA1 (Transient receptor potential cation channel A1): marker via orthology, IEA based on Trpa1 (Rno)
- tsr (twinstar): marker via orthology, IEA based on Cfl1 (Rno)
- zip (zipper): implicated via orthology, IEA based on MYH14 (Hsa)

Disease: peripheral nervous system disease
A nervous system disease that affects the peripheral nervous system.
Identifier: DOID:574
Synonyms: peripheral nerve disease; peripheral nerve diseases; peripheral nervous system diseases; Peripheral Nervous System Disorders; PNS (peripheral nervous system) diseases; PNS Disease
Parent terms: is a nervous system disease
Child terms with annotated genes: autoimmune disease of peripheral nervous system (37); mitochondrial DNA depletion syndrome 6 (8); Harel-Yoon syndrome (1); leprosy (11); autonomic nervous system disease (26); mononeuropathy (93); peripheral nervous system neoplasm (38); polyneuropathy (33); neuritis (102); radiculopathy (1); nerve compression syndrome (3); neuropathy (998); Inherited Peripheral Neuropathy (2); Amyloid Neuropathies (4); Congenital Pain Insensitivity (2); diabetic neuropathy (34)
